Organism: Mus musculus
Source: Gene Ontology annotations
Aspect: biological process
Evidence codes: IGI genetic interaction; IMP mutant phenotype

Genes annotated directly (3):
- Cdk5 (cyclin dependent kinase 5): acts upstream of or within, IMP PMID:10407039
- Map2k1 (mitogen-activated protein kinase kinase 1): acts upstream of or within, IGI with Ptpn11 PMID:24431450
- Ptpn11 (protein tyrosine phosphatase, non-receptor type 11): acts upstream of or within, IGI with Map2k1 PMID:24431450; IMP PMID:24431450

Further genes annotated to more specific terms (33):
Agtpbp1 Atp2b2 Atp7a Atxn2 Cacna1a Cbln1 Ccdc134 Cend1 Dll1 Faim2 Foxp2 Gba1 Grid2 Herc1 Igsf3 Kndc1 Ldb1 Lhx1 Lhx5 Nav2 Nfix Nrxn1 Ophn1 Prox1 Psap
Rora Skor2 Slc25a46 Ttc21b Ttll1 Ulk1 Whrn Wnt7a

GO term: cerebellar cortex formation
The process that gives rise to the cerebellar cortex. This process pertains to the initial formation of a structure from unspecified parts. The cerebellar cortex is a thin mantle of gray matter that covers the surface of each cerebral hemisphere. It has a characteristic morphology with convolutions (gyri) and crevices (sulci) that have specific functions. Six layers of nerve cells and the nerve pathways that connect them comprise the cerebellar cortex. Together, these regions are responsible for the processes of conscious thought, perception, emotion and memory as well as advanced motor function.
Identifier: GO:0021697
Parent terms: is a anatomical structure formation involved in morphogenesis; part of cerebellar cortex morphogenesis
Child terms with annotated genes: cerebellar granular layer formation (13); cerebellar molecular layer formation (1); cerebellar Purkinje cell layer formation (20)
